# BXPC3

Organism: Homo sapiens
Source: Harmonizome dataset CCLE Cell Line Gene Mutation Profiles
Set type: cell line
Association: gene-cell line associations by mutation of gene in cell line
Measurement: gene mutation by hybrid capture sequencing

Human pancreatic adenocarcinoma cell line, established from a 61 year old human female. (BRENDA Tissue and Enzyme Source Ontology, BTO_0001861)

Genes (67):
- AAK1 (AP2 associated kinase 1)
- ADAM17 (ADAM metallopeptidase domain 17)
- ADAM28 (ADAM metallopeptidase domain 28)
- ADGRG4 (adhesion G protein-coupled receptor G4)
- AKAP12 (A-kinase anchoring protein 12)
- AKAP6 (A-kinase anchoring protein 6)
- ALPK2 (alpha kinase 2)
- BCL11B (BCL11 transcription factor B)
- BMP4 (bone morphogenetic protein 4)
- CACNB2 (calcium voltage-gated channel auxiliary subunit beta 2)
- CDK10 (cyclin dependent kinase 10)
- CDK18 (cyclin dependent kinase 18)
- CHD1 (chromodomain helicase DNA binding protein 1)
- CLTCL1 (clathrin heavy chain like 1)
- CNTN6 (contactin 6)
- CREB3L2 (cAMP responsive element binding protein 3 like 2)
- DBF4 (DBF4-CDC7 kinase regulatory subunit)
- DMPK (DM1 protein kinase)
- DYRK1A (dual specificity tyrosine phosphorylation regulated kinase 1A)
- EDN1 (endothelin 1)
- EP300 (EP300 lysine acetyltransferase)
- EPHA6 (EPH receptor A6)
- ERCC6 (ERCC excision repair 6, chromatin remodeling factor)
- ETV1 (ETS variant transcription factor 1)
- EXT1 (exostosin glycosyltransferase 1)
- FBN1 (fibrillin 1)
- FGFR3 (fibroblast growth factor receptor 3)
- FLI1 (Fli-1 proto-oncogene, ETS transcription factor)
- GRIA3 (glutamate ionotropic receptor AMPA type subunit 3)
- GUCY2C (guanylate cyclase 2C)
- HNF1A (HNF1 homeobox A)
- HNRNPH1 (heterogeneous nuclear ribonucleoprotein H1)
- ILK (integrin linked kinase)
- INHBA (inhibin subunit beta A)
- INSRR (insulin receptor related receptor)
- ITPR2 (inositol 1,4,5-trisphosphate receptor type 2)
- JARID2 (jumonji and AT-rich interaction domain containing 2)
- KLK7 (kallikrein related peptidase 7)
- MAF (MAF bZIP transcription factor)
- MAML3 (mastermind like transcriptional coactivator 3)
- MAP3K1 (mitogen-activated protein kinase kinase kinase 1)
- MAP3K14 (mitogen-activated protein kinase kinase kinase 14)
- MAP3K19 (mitogen-activated protein kinase kinase kinase 19)
- MYT1 (myelin transcription factor 1)
- NCAM1 (neural cell adhesion molecule 1)
- NCOA3 (nuclear receptor coactivator 3)
- NPR1 (natriuretic peptide receptor 1)
- NR1H2 (nuclear receptor subfamily 1 group H member 2)
- NR3C1 (nuclear receptor subfamily 3 group C member 1)
- NUP214 (nucleoporin 214)
- PAX3 (paired box 3)
- PDE4DIP (phosphodiesterase 4D interacting protein)
- PIK3C2G (phosphatidylinositol-4-phosphate 3-kinase catalytic subunit type 2 gamma)
- PLK2 (polo like kinase 2)
- PMS1 (PMS1 homolog 1, mismatch repair system component)
- PPP3R1 (protein phosphatase 3 regulatory subunit B, alpha)
- PRKDC (protein kinase, DNA-activated, catalytic subunit)
- RECQL4 (RecQ like helicase 4)
- REM1 (RRAD and GEM like GTPase 1)
- RNASEL (ribonuclease L)
- SLC45A3 (solute carrier family 45 member 3)
- TEC (tec protein tyrosine kinase)
- TP53 (tumor protein p53)
- TRPS1 (transcriptional repressor GATA binding 1)
- TTN (titin)
- VEGFC (vascular endothelial growth factor C)
- VPS13B (vacuolar protein sorting 13 homolog B)
